Organism: Drosophila melanogaster
Source: Alliance of Genome Resources disease annotations
Evidence codes: IEA electronic annotation

Associated genes (1):
- arr (arrow): implicated via orthology, IEA based on LRP5 (Hsa)

Disease: autosomal dominant osteopetrosis 1
An osteopetrosis characterized by autosomal dominant inheritance of generalized osteosclerosis that is most pronounced in the cranial vault, absence of increased fractures and has material basis in heterozygous mutation in the LRP5 gene on chromosome 11q13.
Identifier: DOID:0110937
Synonyms: autosomal dominant osteopetrosis type 1; autosomal dominant osteopetrosis, type I; OPTA1
Parent terms: is a autosomal dominant disease; is a osteopetrosis
